Organism: Homo sapiens
Source: Harmonizome dataset Pathway Commons Protein-Protein Interactions
Set type: interacting protein
Association: protein-protein associations from low-throughput or high-throughput protein-protein interaction data
Measurement: association by data aggregation

Genes (52):
- ABRAXAS2 (abraxas 2, BRISC complex subunit)
- AP1B1 (adaptor related protein complex 1 subunit beta 1)
- AP2A1 (adaptor related protein complex 2 subunit alpha 1)
- AP2A2 (adaptor related protein complex 2 subunit alpha 2)
- AP2B1 (adaptor related protein complex 2 subunit beta 1)
- AP2M1 (adaptor related protein complex 2 subunit mu 1)
- AP2S1 (adaptor related protein complex 2 subunit sigma 1)
- ARAP1 (ArfGAP with RhoGAP domain, ankyrin repeat and PH domain 1)
- ASAP1 (ArfGAP with SH3 domain, ankyrin repeat and PH domain 1)
- BABAM2 (BRISC and BRCA1 A complex member 2)
- BMP2K (BMP2 inducible kinase)
- BTK (Bruton tyrosine kinase)
- CAD (carbamoyl-phosphate synthetase 2, aspartate transcarbamylase, and dihydroorotase)
- CBL (Cbl proto-oncogene)
- CD2AP (CD2 associated protein)
- CDC20 (cell division cycle 20)
- CLPX (caseinolytic mitochondrial matrix peptidase chaperone subunit X)
- CNOT1 (CCR4-NOT transcription complex subunit 1)
- CRK (CRK proto-oncogene, adaptor protein)
- CTTN (cortactin)
- DARS1 (aspartyl-tRNA synthetase 1)
- DNM2 (dynamin 2)
- DNM3 (dynamin 3)
- DNPEP (aspartyl aminopeptidase)
- DYNC1H1 (dynein cytoplasmic 1 heavy chain 1)
- EPS15 (epidermal growth factor receptor pathway substrate 15)
- FCHO2 (FCH and mu domain containing endocytic adaptor 2)
- FUS (FUS DNA/RNA binding protein)
- FYB1 (FYN binding protein 1)
- GAB1 (GRB2 associated binding protein 1)
- GAB2 (GRB2 associated binding protein 2)
- GRB2 (growth factor receptor bound protein 2)
- HNF1A (HNF1 homeobox A)
- HSPG2 (heparan sulfate proteoglycan 2)
- KRT36 (keratin 36)
- LCP2 (lymphocyte cytosolic protein 2)
- LRRK1 (leucine rich repeat kinase 1)
- MCCC2 (methylcrotonyl-CoA carboxylase subunit 2)
- NCKIPSD (NCK interacting protein with SH3 domain)
- NECAP2 (NECAP endocytosis associated 2)
- PIK3R1 (phosphoinositide-3-kinase regulatory subunit 1)
- PIK3R2 (phosphoinositide-3-kinase regulatory subunit 2)
- PSTPIP2 (proline-serine-threonine phosphatase interacting protein 2)
- PTPN11 (protein tyrosine phosphatase non-receptor type 11)
- PTPRA (protein tyrosine phosphatase receptor type A)
- SHC1 (SHC adaptor protein 1)
- SKAP2 (src kinase associated phosphoprotein 2)
- STON2 (stonin 2)
- TFG (trafficking from ER to golgi regulator)
- TRAF2 (TNF receptor associated factor 2)
- UBASH3B (ubiquitin associated and SH3 domain containing B)
- UBR4 (ubiquitin protein ligase E3 component n-recognin 4)

Set: KRT33A
keratin 33A, type I. This gene encodes a member of the keratin gene family. This gene is one of multiple type I hair keratin genes that are clustered in a region of chromosome 17q12-q21 and have the same direction of transcription. As a type I hair keratin, the encoded protein is an acidic protein which heterodimerizes with type II keratins to form hair and nails. There are two isoforms of this protein, encoded by two separate genes, keratin 33A and keratin 33B. [provided by RefSeq, May 2012] (NCBI Entrez Gene Database, 3883)
Link: http://www.ncbi.nlm.nih.gov/gene/3883
